Organism: Rattus norvegicus
Source: Gene Ontology annotations
Aspect: biological process
Evidence codes: IBA biological aspect of ancestor; IEA electronic annotation; ISO sequence orthology; ISS sequence or structural similarity

Genes annotated directly (6):
- C1qbp (complement C1q binding protein): involved in, ISS; IEA; ISO
- Ccr7 (C-C motif chemokine receptor 7): acts upstream of, ISO
- Cmklr1 (chemerin chemokine-like receptor 1): involved in, ISS; ISO
- Jak3 (Janus kinase 3): involved in, ISS; ISO
- Mir21 (microRNA 21): acts upstream of, ISO | involved in, ISO
- Tigit (T cell immunoreceptor with Ig and ITIM domains): involved in, IBA; IEA; ISO

Genes annotated directly: involved in, ISO (4):
- Nlrc3 (NLR family, CARD domain containing 3)
- Arrb2 (arrestin, beta 2)
- Mefv (MEFV innate immunity regulator, pyrin)
- Lilra5 (leukocyte immunoglobulin like receptor A5)

Genes annotated directly: involved in, IEA; ISO (4):
Irak3 Pibf1 Slamf1 Thbs1

Genes annotated directly: acts upstream of or within, ISO (5):
Acp5, Il10, Nfkb1, Nod2, Tlr2

GO term: negative regulation of interleukin-12 production
Any process that stops, prevents, or reduces the frequency, rate, or extent of interleukin-12 production.
Identifier: GO:0032695
Synonyms: down regulation of interleukin-12 production; down-regulation of interleukin-12 production; downregulation of interleukin-12 production; negative regulation of IL-12 production
Parent terms: is a negative regulation of cytokine production; is a regulation of interleukin-12 production
Regulates: negatively regulates interleukin-12 production
